# CSH2

Organism: Homo sapiens
Source: Harmonizome dataset Pathway Commons Protein-Protein Interactions
Set type: interacting protein
Association: protein-protein associations from low-throughput or high-throughput protein-protein interaction data
Measurement: association by data aggregation

chorionic somatomammotropin hormone 2. The protein encoded by this gene is a member of the somatotropin/prolactin family of hormones and plays an important role in growth control. The gene is located at the growth hormone locus on chromosome 17 along with four other related genes in the same transcriptional orientation; an arrangement which is thought to have evolved by a series of gene duplications. Although the five genes share a remarkably high degree of sequence identity, they are expressed selectively in different tissues. Alternative splicing generates additional isoforms of each of the five growth hormones. This particular family member is expressed mainly in the placenta and utilizes multiple transcription initiation sites. Expression of the identical mature proteins for chorionic somatomammotropin hormones 1 and 2 is upregulated during development, while the ratio of 1 to 2 increases by term. Structural and expression differences provide avenues for developmental regulation and tissue specificity. [provided by RefSeq, Jul 2008] (NCBI Entrez Gene Database, 1443)

Genes (3):
POLR2A, SMAD3, XAB2

Link: http://www.ncbi.nlm.nih.gov/gene/1443
